Cell type: M2 macrophage, Adipose tissue
Species: Homo sapiens
Database: CellMarker 2.0
Cell Ontology: CL:0000890
Papers: Spatial mapping reveals human adipocyte subpopulations with distinct sensitivities to insulin. Cell metabolism 2021 (PMID 34380013) | Increased Ratio of CD14 ++ CD80 + Cells/CD14 ++ CD163 + Cells in the Infrapatellar Fat Pad of End-Stage Arthropathy Patients. Frontiers in immunology 2021 (PMID 34899727)
Tissue: Adipose tissue
Condition: normal

Marker genes (3):
- MRC1 (mannose receptor C-type 1): reported as CD206; experiment (PMID 34899727)
- FOLR2 (folate receptor beta): experiment (PMID 34380013)
- CD163 (CD163 molecule): experiment (PMID 34380013)
